# L-homocysteine biosynthetic process

Organism: Saccharomyces cerevisiae S288C
Source: Gene Ontology annotations
Aspect: biological process
Evidence codes: IBA biological aspect of ancestor; IDA direct assay; RCA reviewed computational analysis

The chemical reactions and pathways resulting in the formation of L-homocysteine.

Genes annotated directly (3):
- HSU1 (cystathionine gamma-synthase): involved in, IDA PMID:36455053
- MET17 (bifunctional cysteine synthase/O-acetylhomoserine aminocarboxypropyltransferase MET17): involved in, IDA PMID:36455053; IBA; RCA
- MET2 (homoserine O-acetyltransferase): involved in, RCA

Identifier: GO:0071269
Synonyms: L-homocysteine anabolism; L-homocysteine biosynthesis; L-homocysteine formation; L-homocysteine synthesis
Parent terms: is a sulfur amino acid biosynthetic process; is a serine family amino acid biosynthetic process; is a homocysteine metabolic process; is a non-proteinogenic amino acid biosynthetic process
